Organism: Arabidopsis thaliana
Source: Gene Ontology annotations
Aspect: molecular function
Evidence codes: IBA biological aspect of ancestor; IDA direct assay; IEA electronic annotation; IMP mutant phenotype; ISS sequence or structural similarity

Genes annotated directly (9):
- AT1G54440 (Polynucleotidyl transferase, ribonuclease H fold protein with HRDC domain-containing protein): enables, IMP PMID:18285452; IEA; IBA
- AT4G17620 (glycine-rich protein): enables, IDA PMID:30949699
- AT5G14580 (polyribonucleotide nucleotidyltransferase): enables, IMP PMID:16537927; IBA; IEA
- AT5G51170 (U6 snRNA phosphodiesterase-like protein): enables, IEA
- CER7 (3'-5'-exoribonuclease family protein): enables, ISS PMID:17351114
- EMB2730 (Ribonuclease II/R family protein): enables, IDA PMID:15037609; IBA
- RIF10 (polyribonucleotide nucleotidyltransferase): enables, IMP PMID:12486011; IBA; IEA
- RRP45a (ribonuclease PH45A): enables, ISS PMID:17351114
- SDN1 (small RNA degrading nuclease 1): enables, IDA PMID:18787168; IDA PMID:30181559

Genes annotated directly: enables, IBA (16):
- AT3G25430 (Polynucleotidyl transferase, ribonuclease H-like superfamily protein)
- AT5G48350 (Polynucleotidyl transferase, ribonuclease H-like superfamily protein)
- AT3G12410 (Polynucleotidyl transferase, ribonuclease H-like superfamily protein)
- WRNEXO
- AHG2 (Polynucleotidyl transferase, ribonuclease H-like superfamily protein)
- AT3G12440 (Polynucleotidyl transferase, ribonuclease H-like superfamily protein)
- AT3G11770 (Polynucleotidyl transferase, ribonuclease H-like superfamily protein)
- AT3G12470 (Polynucleotidyl transferase, ribonuclease H-like superfamily protein)
- AT5G06450 (Polynucleotidyl transferase, ribonuclease H-like superfamily protein)
- AT4G13885 (Polynucleotidyl transferase, ribonuclease H-like superfamily protein)
- AT1G56310 (Polynucleotidyl transferase, ribonuclease H-like superfamily protein)
- AT3G12430 (Polynucleotidyl transferase, ribonuclease H-like superfamily protein)
- AT3G12460 (Polynucleotidyl transferase, ribonuclease H-like superfamily protein)
- EMB2763 (ribonuclease II family protein)
- AT2G36110 (Polynucleotidyl transferase, ribonuclease H-like superfamily protein)
- AT3G62320 (Polynucleotidyl transferase, ribonuclease H-like superfamily protein)

Genes annotated directly: enables, IEA; IBA (5):
- AT1G77680 (Ribonuclease II/R family protein)
- AT2G26970 (Polynucleotidyl transferase, ribonuclease H-like superfamily protein)
- AT2G32415 (Polynucleotidyl transferase, ribonuclease H fold protein with HRDC domain-containing protein)
- AT3G15140 (Polynucleotidyl transferase, ribonuclease H-like superfamily protein)
- AT5G35910 (Polynucleotidyl transferase, ribonuclease H fold protein with HRDC domain-containing protein)

Further genes annotated to more specific terms (18):
AT1G27820, AT1G27890, AT1G73875, AT1G15920, AT1G06450, AT3G58580, AT1G31500, AT3G44240, CAF1b, AT5G11350, AT4G30900, AT1G61470, AT3G18500, AT2G32070, AT5G10960, AT3G58560, AT1G80780, CAF1a

GO term: 3'-5'-RNA exonuclease activity
Catalysis of the sequential cleavage of mononucleotides from a free 3' terminus of an RNA molecule.
Identifier: GO:0000175
Synonyms: 3'-5' exoribonuclease activity; 3'-5'-exoribonuclease activity
Parent terms: is a 3'-5' exonuclease activity; is a RNA exonuclease activity, producing 5'-phosphomonoesters
Child terms with annotated genes: poly(A)-specific ribonuclease activity (20); exoribonuclease II activity (4); poly(U)-specific exoribonuclease activity, producing 3' uridine cyclic phosphate ends (1)
